# renal filtration (GO:0097205)

Organism: Danio rerio
Source: FishEnrichr library GO Biological Process GeneRIF
Set type: genes linked to the term through PubMed papers that mention both

Genes (9):
cdc42 apol1 srgap2 fat1a rac1a brca2 kmo nphs1 usp40
